# temperature compensation of the circadian clock

Organism: Arabidopsis thaliana
Source: Gene Ontology annotations
Aspect: biological process
Evidence codes: IMP mutant phenotype

The process in which the circadian clock maintains robust and accurate timing over a broad range of physiological temperatures. The circadian clock is an endogenous 24-h timer found in most eukaryotes and in photosynthetic bacteria. The clock drives rhythms in the physiology, biochemistry, and metabolism of the organisms.

Genes annotated directly (4):
- CCA1 (circadian clock associated 1): involved in, IMP PMID:25246594
- FBH1 (basic helix-loop-helix (bHLH) DNA-binding superfamily protein): involved in, IMP PMID:25246594
- GI (gigantea protein (GI)): acts upstream of or within, IMP PMID:16617099
- JMJD5 (2-oxoglutarate (2OG) and Fe(II)-dependent oxygenase superfamily protein): involved in, IMP PMID:30774641

Identifier: GO:0010378
Parent terms: is a response to temperature stimulus; is a regulation of circadian rhythm
